# dihydroxy-acid dehydratase activity

Organism: Pseudomonas aeruginosa PAO1
Source: Gene Ontology annotations
Aspect: molecular function
Evidence codes: IEA electronic annotation

Catalysis of the reaction: (2R)-2,3-dihydroxy-3-methylbutanoate = 3-methyl-2-oxobutanoate + H2O.

Genes annotated directly (1):
- ilvD (dihydroxy-acid dehydratase): enables, IEA

Identifier: GO:0004160
Parent terms: is a hydro-lyase activity
